Organism: Mus musculus
Source: miEAA, GO Annotations indirect mature

microRNAs (16):
mmu-miR-34a-3p, mmu-miR-146b-5p, mmu-miR-7b-5p, mmu-miR-139-5p, mmu-miR-146a-5p, mmu-miR-146a-3p, mmu-miR-23b-3p, mmu-miR-182-3p, mmu-miR-34c-5p, mmu-miR-1a-3p, mmu-miR-34a-5p, mmu-miR-9-5p, mmu-miR-380-3p, mmu-miR-122-5p, mmu-miR-181a-5p, mmu-miR-758-3p

microRNA set: positive regulation of glial cell differentiation (GO:0045687)
